# Distemper

Organism: Homo sapiens
Source: Enrichr library DisGeNET
Set type: genes associated with a disease
Resource: https://www.disgenet.org

Genes (9):
- ACP5 (acid phosphatase 5, tartrate resistant)
- CALCA (calcitonin related polypeptide alpha)
- CD46 (CD46 molecule)
- EDN1 (endothelin 1)
- EDNRA (endothelin receptor type A)
- EGF (epidermal growth factor)
- NECTIN4 (nectin cell adhesion molecule 4)
- STAT1 (signal transducer and activator of transcription 1)
- STAT2 (signal transducer and activator of transcription 2)
